# resistance to chemicals: decreased (6-azauridine)

Organism: Saccharomyces cerevisiae S288C
Source: Saccharomyces Genome Database phenotype annotations

Genes whose perturbation gives this phenotype (12):
- AMD1 (AMP deaminase): null, heterozygous diploid, systematic mutation set PMID:24360837; null, homozygous diploid, systematic mutation set PMID:24360837
- GCD2 (translation initiation factor eIF2B subunit delta): null, heterozygous diploid, systematic mutation set PMID:24360837
- GCD6 (translation initiation factor eIF2B catalytic subunit epsilon): null, heterozygous diploid, systematic mutation set PMID:24360837
- GPM3 (phosphoglycerate mutase family protein GPM3): null, heterozygous diploid, systematic mutation set PMID:24360837
- HAM1 (nucleoside triphosphate pyrophosphohydrolase HAM1): null, homozygous diploid, systematic mutation set PMID:24360837
- NUT1 (Nut1p): null, heterozygous diploid, systematic mutation set PMID:24360837
- POP1 (ribonuclease P/MRP protein subunit POP1): null, heterozygous diploid, systematic mutation set PMID:24360837
- POP4 (RNase P/RNase MRP complex subunit): null, heterozygous diploid, systematic mutation set PMID:24360837
- POP7 (ribonuclease P/MRP protein subunit POP7): null, heterozygous diploid, systematic mutation set PMID:24360837
- RIT1 (tRNA A64-2'-O-ribosylphosphate transferase): null, heterozygous diploid, systematic mutation set PMID:24360837
- RPP1 (RNA-binding RNA processing protein RPP1): null, heterozygous diploid, systematic mutation set PMID:24360837
- YOR008C-A (uncharacterized protein): null, heterozygous diploid, systematic mutation set PMID:24360837; null, homozygous diploid, systematic mutation set PMID:24360837

Parent terms: is a resistance to chemicals: decreased
